GO term: extracellular matrix structural constituent conferring tensile strength
Species: Drosophila melanogaster
Database: Gene Ontology annotations
Description: A constituent of the extracellular matrix that enables the matrix to resist longitudinal stress.
Identifier: GO:0030020
Parent terms: is a extracellular matrix structural constituent
Aspect: molecular function
Evidence codes: IBA biological aspect of ancestor

Genes annotated directly: enables, IBA (4):
Mp Col4a1 CG42342 vkg
